Organism: Homo sapiens
Source: Enrichr library Virus-Host PPI P-HIPSTer 2020
Set type: human proteins that interact, or are predicted to interact, with a virus or viral protein
Resource: http://phipster.org/

Genes (17):
- ATM (ATM serine/threonine kinase)
- BAG3 (BAG cochaperone 3)
- CD8A (CD8 subunit alpha)
- GRB2 (growth factor receptor bound protein 2)
- LILRB1 (leukocyte immunoglobulin like receptor B1)
- NPM1 (nucleophosmin 1)
- SFN (stratifin)
- SRC (SRC proto-oncogene, non-receptor tyrosine kinase)
- STAT1 (signal transducer and activator of transcription 1)
- STAT3 (signal transducer and activator of transcription 3)
- SUMO2 (small ubiquitin like modifier 2)
- YWHAB (tyrosine 3-monooxygenase/tryptophan 5-monooxygenase activation protein beta)
- YWHAE (tyrosine 3-monooxygenase/tryptophan 5-monooxygenase activation protein epsilon)
- YWHAG (tyrosine 3-monooxygenase/tryptophan 5-monooxygenase activation protein gamma)
- YWHAH (tyrosine 3-monooxygenase/tryptophan 5-monooxygenase activation protein eta)
- YWHAQ (tyrosine 3-monooxygenase/tryptophan 5-monooxygenase activation protein theta)
- YWHAZ (tyrosine 3-monooxygenase/tryptophan 5-monooxygenase activation protein zeta)

Set: Coxsackievirus A17 2A
